esophagitis
Xenopus laevis, Alliance of Genome Resources disease annotations

INFLAMMATION, acute or chronic, of the ESOPHAGUS caused by BACTERIA, chemicals, or TRAUMA.

Identifier: DOID:11963
Synonyms: acute esophagitis
Parent terms: is a esophageal disease
Child terms with annotated genes: eosinophilic esophagitis (9); peptic esophagitis (2)
Evidence codes: IEA electronic annotation

Associated genes (10):
- bmp4.L (bone morphogenetic protein 4 L homeolog): marker via orthology, IEA based on BMP4 (Hsa)
- bmp4.S (bone morphogenetic protein 4 S homeolog): marker via orthology, IEA based on BMP4 (Hsa)
- il4r.L (interleukin 4 receptor L homeolog): implicated via orthology, IEA based on IL4R (Hsa)
- il4r.S (interleukin 4 receptor S homeolog): implicated via orthology, IEA based on IL4R (Hsa)
- ptgs2.L (prostaglandin-endoperoxide synthase 2 L homeolog): implicated via orthology, IEA based on PTGS2 (Hsa)
- ptgs2.S (prostaglandin-endoperoxide synthase 2S homeolog): implicated via orthology, IEA based on PTGS2 (Hsa)
- slc7a5.L (solute carrier family 7 member 5 L homeolog): marker via orthology, IEA based on SLC7A5 (Hsa)
- slc7a5.S (solute carrier family 7 member 5 S homeolog): marker via orthology, IEA based on SLC7A5 (Hsa)
- tnf.L (tumor necrosis factor L homeolog): implicated via orthology, IEA based on TNF (Hsa)
- tnf.S (tumor necrosis factor S homeolog): implicated via orthology, IEA based on TNF (Hsa)

Further genes annotated to more specific terms (11):
- ankrd27.L (ankyrin repeat domain 27 L homeolog)
- capn14.L (calpain 14 L homeolog)
- capn14.S (calpain 14 S homeolog)
- cd40lg.L (CD40 ligand (TNF superfamily, member 5, hyper-IgM syndrome) L homeolog)
- cd40lg.S (CD40 ligand (TNF superfamily, member 5, hyper-IgM syndrome) S homeolog)
- pecam1.L (platelet and endothelial cell adhesion molecule 1 L homeolog)
- pecam1.S (platelet and endothelial cell adhesion molecule 1 S homeolog)
- tgfb1.L (transforming growth factor beta 1 L homeolog)
- tgfb1.S (transforming growth factor beta 1 S homeolog)
- vdr.L (vitamin D receptor L homeolog)
- vdr.S (vitamin D receptor S homeolog)
